GO term: Lewy body
Species: Xenopus laevis
Database: Gene Ontology annotations
Description: Cytoplasmic, spherical inclusion commonly found in damaged neurons, and composed of abnormally phosphorylated, neurofilament proteins aggregated with ubiquitin and alpha-synuclein.
Identifier: GO:0097413
Parent terms: is a inclusion body
Aspect: cellular component
Evidence codes: ISS sequence or structural similarity

Genes annotated directly (1):
- arih1.L (ariadne RBR E3 ubiquitin protein ligase 1 L homeolog): located in, ISS
